Set: GOBP_RESPONSE_TO_NITRIC_OXIDE
Species: Mus musculus
Database: MSigDB 2026.2.Mm, GO biological process
Description: response to nitric oxide
Exact source: GO:0071731

Members (24):
Aqp1, Egln1, Dpep1, Gucy1b1, Mapk8, Cflar, Ptpn1, Itgav, Ccna2, Bcar1, Txn1, Hnrnpd, Thbs1, Foxo1, Kcnc2, Ccr7, Traf2, Atp5f1a, Ccl19, Crk, Fbn1, Scn11a, Mtr, Rasd1
